Relations of Homo sapiens FAR1 in MSigDB transcription factor motif sets, through Pathway Commons

FAR1 has its expression controlled by CEBPB; FOXO4; PCBP1.